# Corpus epithelial stem cell, Gastric isthmus

Organism: Mus musculus
Source: CellMarker 2.0
Tissue: Gastric isthmus
Condition: normal

Marker genes (1):
- Bhlha15 (basic helix-loop-helix family, member a15): reported as Mist1; experiment (PMID 32709613)

Papers: Mist1+ gastric isthmus stem cells are regulated by Wnt5a and expand in response to injury and inflammation in mice. Gut 2020 (PMID 32709613)
